Organism: Danio rerio
Source: FishEnrichr library Phenotype GeneRIF Predicted zscore
Set type: genes predicted for the term from their co-expression with genes already linked to it

Genes (59):
nme2b.1, flt4, myh11a, fam53b, runx1, cnn2, rab1ab, hey2, metap2b, cd164, snx5, rpl22, selenoh, ak2, ednraa, tspan36, sox7, jak2a, stab2, aqp1a.1, msna, smo, ephb4b, nrarpa, ajuba,
erg, tal1, klf6a, rpl3, med12, plod1a, naca, sox18, egfl7, lzts2a, sulf1, hey1, ybx1, rap1b, gfi1b, lmo2, myb, tpm3, fzd2, heatr1, iars1, hoxd4a, amotl2a, rpl22l1, frem1b,
cemip2, lyve1b, tmem88a, vclb, prim1, itga2b, yap1, wls, pak2a

Gene list: primitive erythrocyte differentiation
